microRNA set: response to cortisol
Species: Homo sapiens
Database: miEAA, miRPathDB GO Biological process mature

microRNAs (1):
hsa-miR-218-5p
